Organism: Homo sapiens
Source: Harmonizome dataset GO Molecular Function Annotations 2023
Set type: molecular function
Association: gene-molecular function associations from curated gene annotations
Measurement: association by literature curation

Genes (320):
ADIPOQ, AGT, AIMP1, ALKAL1, ALKAL2, AMBN, AMELX, AMH, ANGPTL3, APELA, APLN, APOA1, APP, AREG, ARTN, BDNF, BMP10, BMP15, BMP2, BMP3, BMP4, BMP5, BMP6, BMP7, BMP8A,
BMP8B, BTC, BTF3P11, C1QTNF12, CCK, CCL11, CCL15, CCL16, CCL24, CCL25, CCL26, CCL3, CCL4, CCL5, CD70, CD80, CD86, CER1, CGA, CGB1, CGB2, CHGB, CLCF1, CLEC11A, CNTF,
COLEC10, CRH, CRIPTO, CRIPTO3, CRLF1, CSF1, CSF2, CSF3, CSH1, CSH2, CSHL1, CSPG5, CTSG, CX3CL1, CXCL1, CXCL10, CXCL13, CXCL9, DAND5, DEFB103A, DEFB104A, DEFB109B, DEFB110, DEFB114, DEFB130A,
DEFB133, DEFB4A, DKK1, DLL1, DLL4, DPP4, EDA, EDN1, EDN2, EDN3, EGF, ENDOU, EPGN, EPHA7, EPO, EREG, ERFE, F2, FAM3B, FAM3C, FAM3D, FGF1, FGF10, FGF16, FGF17,
FGF18, FGF19, FGF2, FGF20, FGF21, FGF22, FGF23, FGF3, FGF4, FGF5, FGF6, FGF7, FGF8, FGF9, FLNB, GAS6, GAST, GCG, GDF1, GDF10, GDF11, GDF15, GDF2, GDF3, GDF5,
GDF6, GDF7, GDF9, GDNF, GH1, GH2, GNRH1, GPNMB, GPR15LG, GREM1, GREM2, GRN, GUCA2A, HBEGF, HGF, HMGB1, HMGB2, HSPA1A, IFNA1, IFNA10, IFNA14, IFNA16, IFNA17, IFNA2, IFNA21,
IFNA4, IFNA5, IFNA6, IFNA7, IFNA8, IFNB1, IFNE, IFNG, IFNK, IFNL4, IFNW1, IGF1, IGF2, IL10, IL11, IL12A, IL12B, IL15, IL16, IL17A, IL17D, IL17F, IL18, IL19, IL1A,
IL1B, IL2, IL22, IL26, IL3, IL31, IL33, IL34, IL36A, IL36B, IL36G, IL37, IL38, IL4, IL5, IL6, IL7, IL9, INHA, INHBA, INHBB, INHBC, INHBE, INS, INSL6,
JAG1, JAG2, KITLG, KNG1, LACRT, LEFTY1, LEFTY2, LEP, LGALS3, LIF, LOC100133267, LRPAP1, MDK, MEN1, METRN, METRNL, MSTN, NBL1, NDP, NGF, NMB, NODAL, NPPA, NPPB, NPPC,
NRG1, NRG3, NRG4, NRTN, NTF3, NTF4, NTS, OSGIN1, OSGIN2, OSM, PDGFA, PDGFB, PGF, PGLYRP1, POMC, PPY, PRL, PRLH, PSPN, PTH, PTHLH, PTN, PYY, REG1A, REG3A,
S100A4, SCGB3A1, SEMA3A, SEMA3B, SEMA3C, SEMA3D, SEMA3E, SEMA3F, SEMA3G, SEMA4A, SEMA4B, SEMA4C, SEMA4D, SEMA4F, SEMA4G, SEMA5A, SEMA5B, SEMA6A, SEMA6B, SEMA6C, SEMA6D, SEMA7A, SFRP2, SHH, SLURP1,
SST, TADA2A, TAFA1, TAFA2, TAFA3, TAFA4, TAFA5, TGFA, TGFB1, TGFB2, TGFB3, THPO, TIMP1, TNF, TNFSF11, TNFSF12, TNFSF13, TNFSF13B, TSLP, VEGFA, VEGFB, VEGFC, VEGFD, VGF, VIP,
WNT1, WNT10A, WNT10B, WNT11, WNT16, WNT2, WNT2B, WNT3, WNT3A, WNT4, WNT5A, WNT5B, WNT6, WNT7A, WNT7B, WNT8A, WNT8B, WNT9A, WNT9B, ZP3

Gene list: receptor ligand activity
Interacts with receptors such that the proportion of receptors in the active form is increased. (Gene Ontology, GO_0048018)
Link: http://amigo.geneontology.org/amigo/term/GO:0048018
